transcription initiation at RNA polymerase II promoter
Xenopus laevis, Gene Ontology annotations

A transcription initiation process that takes place at a RNA polymerase II gene promoter. Messenger RNAs (mRNA) genes, as well as some non-coding RNAs, are transcribed by RNA polymerase II.

Identifier: GO:0006367
Synonyms: transcription initiation from Pol II promoter; transcription initiation from RNA polymerase II promoter
Parent terms: is a DNA-templated transcription initiation; part of transcription by RNA polymerase II
Child terms with annotated genes: transcriptional start site selection at RNA polymerase II promoter (1); transcription initiation-coupled chromatin remodeling (4); RNA polymerase II preinitiation complex assembly (4); RNA polymerase II transcription initiation surveillance (9)
Aspect: biological process
Evidence codes: IEA electronic annotation; ISS sequence or structural similarity; NAS non-traceable author statement

Genes annotated directly (3):
- cdk7.L (cyclin-dependent kinase 7 L homeolog): acts upstream of or within, ISS
- gtf2b.L (general transcription factor 2B L homeolog): acts upstream of or within, ISS
- tbp.L (TATA-box binding protein L homeolog): acts upstream of or within, NAS PMID:1641350

Genes annotated directly: acts upstream of or within, IEA (17):
- taf7L.L (TATA-box binding protein associated factor 7 like L homeolog)
- gtf2a1l.L (general transcription factor IIA 1-like L homeolog)
- gtf2f2.S (general transcription factor IIF subunit 2 S homeolog)
- gtf2h5.L (general transcription factor IIH subunit 5 L homeolog)
- gtf2e1.2.L (general transcription factor IIE, polypeptide 1, alpha 56kDa, gene 2 L homeolog)
- gtf2a1.L (general transcription factor IIA 1 L homeolog)
- taf6l.S (TATA-box binding protein associated factor 6 like S homeolog)
- gtf2a2.S (general transcription factor IIA 2 S homeolog)
- gtf2e1.L (general transcription factor IIE subunit 1 L homeolog)
- gtf2a1.S (general transcription factor IIA 1 S homeolog)
- gtf2a2.L (general transcription factor IIA 2 L homeolog)
- gtf2f2.L (general transcription factor IIF subunit 2 L homeolog)
- gtf2e2.L (general transcription factor IIE subunit 2 L homeolog)
- ercc3.L (excision repair cross-complementation group 3 L homeolog)
- taf6.L (TATA-box binding protein associated factor 6 L homeolog)
- taf11.S (TATA-box binding protein associated factor 11 S homeolog)
- gtf2f1.L (general transcription factor IIF subunit 1 L homeolog)

Further genes annotated to more specific terms (15):
ints12.L ints6.S ints6l.L ints4.L kat7.L ints6.L ints12.S ints8.S ints9.S vps72.L taf2.S ints13.S tet3.S tet3.L taf2.L
